Therapeutic Target Database, clinical trial target

Drugs by highest clinical status
Phase 1/2: CV-9201

Function: Tumor antigen.
Class: Melanoma associated antigen family
Synonyms: Melanoma-associated antigen C1; MAGE-C1 antigen; Cancer/testis antigen 7.1; CT7.1
Gene: MAGEC1
Target: Cancer/testis antigen MAGE-C1/CT7 (MAGEC1)
